Transcription factor: SRF (serum response factor)
Species: Homo sapiens
Database: ChEA3 tissue library, prostate
Content: genes co-expressed with the factor in samples of this tissue

Co-expressed genes (300):
TEAD3, SORBS3, ZBTB4, ADGRA2, SAMD4B, FGFR1, JUNB, SLC12A4, FLNA, PIP5K1C, LTBP4, CNN1, JUND, FOSL2, PHF1, RASD2, ADCY5, SYNPO, MAFK, CSRNP1, EMILIN1, FLNC, CBX7, FBLN1, SYMPK,
JPH2, FOXP4, RBPMS, ARHGEF17, RARA, SMTN, NECTIN2, RUSC2, RHOB, PRKD2, KMT2B, LIMS2, PLEKHO2, PER1, STAT6, TNRC18, SPEG, MYO15B, NUCB1, PML, TNS1, CCDC97, FURIN, TAGLN, ACTG2,
CIC, SOCS3, TOB2, FHIP2B, PNMA8B, ADAM33, ZDHHC8, PBX2, COL18A1, DUSP1, ZC3H7B, FZD7, ZSCAN18, MEF2D, EGR1, RASL12, TAPBP, GADD45B, KANK2, BOC, GTPBP1, DMPK, CSRP1, SNRNP70, SEMA4C,
CASKIN2, HDAC5, ARHGEF1, CYB5R3, EGLN2, TPM2, PDLIM7, HIC1, FNBP1, GSN, PLIN4, MED15, KLF2, EBF4, COL27A1, DMWD, EGR3, STAT5B, BCL3, ZFP36, FOXF1, AMOTL2, ZMIZ2, NR4A1, MYL9,
ZHX2, FZR1, IRS1, CRISPLD2, DTX2, FOS, NUMBL, CAVIN1, TLN1, JPH4, FBXO17, TNXB, TIMP2, ZNF516, MIDN, ATF6B, PTGIS, JUN, RAPGEF1, LCAT, FBRS, BICRA, SGSM2, PDGFRB, ARID5A,
TIMP3, WHRN, FAM107A, ITGA7, FBXW4, REXO1, SYNGR1, ZNF423, CTDSP2, IGFBP4, PALLD, TP53INP2, ROR2, LENG8, MAU2, CH507-42P11.8, DTX3, HSPB8, NLGN2, PALM, PPP1R12C, ADD1, DENND2B, GABBR1, ZBTB47,
KANK1, SETD1B, COL14A1, ELN, ZFP36L2, GAK, SOD3, FHL2, FAIM2, TRANK1, A4GALT, ACTA2, TNS2, CLIP3, MAP3K14, SNX33, PI4KAP2, HLA-C, ZYX, MXRA7, MYLK, IL4R, MYO9B, PCDHGC3, RP11-958N24.1,
AOC3, FKRP, KCTD10, PARM1, PGM5, MEIS3, PACS1, BTG2, FAM193B, LZTS2, PPARD, AKNA, MLLT6, STRN4, CEBPD, TESK1, WNT5B, FCGRT, RASD1, RTEL1-TNFRSF6B, EPAS1, CX3CL1, MYOCD, ITGA5, DOCK6,
PKD1, CLPTM1, NFATC4, TJAP1, SUN2, PLXNB2, TUBGCP6, GPC1, RBM14, UBALD1, CRY2, ANO7, KSR1, MYH11, GIGYF1, ABL1, CYTH1, ERF, SRC, ARHGAP1, ANGPTL2, CD74, RIN3, SHC2, RP11-192H23.4,
HLA-E, NISCH, CDC42EP4, PLEKHG2, GSK3A, DNAJB5, SIDT2, PKD1P6, IRAG1, PIM3, CACNA1H, RANBP3, AUTS2, RAB11B, NXPH3, TSPAN18, BCAM, KLF4, TCF21, DLGAP4, CCN1, WDR1, DTX2P1, KLHL29, SYDE1,
CYP27A1, ASB2, CTDSP1, DAAM2, AP5Z1, FOSB, THSD4, COL15A1, AEBP1, ZNF395, GAS6, SIX5, NLRC5, ZNF574, P2RX1, EXD3, NCOR2, TRIM26, SBNO2, HDAC7, MGRN1, AC255361.1, MBD6, PCDH10, SH2B1,
AL513122.1, TAF1C, ZDHHC8BP, EPHB6, SMO, GNA11, PACS2, BRPF3, MAN2C1, AKT2, LMNA, POPDC2, PPP6R2, CYBC1, ADAMTS10, MATN2, PNPLA7, SPARCL1, PHLDB3, GALNT17, IGFBP5, CSNK1D, EFEMP2, PRDM11, LZTR1
